Organism: Mus musculus
Source: Gene Ontology annotations
Aspect: biological process
Evidence codes: IBA biological aspect of ancestor; IDA direct assay; IEA electronic annotation; IGI genetic interaction; ISO sequence orthology; ISS sequence or structural similarity

Genes annotated directly (7):
- Bloc1s2 (biogenesis of lysosomal organelles complex-1, subunit 2): involved in, IEA; ISO; ISS PMID:18188704
- Bnip3 (BCL2/adenovirus E1B interacting protein 3): involved in, ISS; IEA; ISO
- Vdac2 (voltage-dependent anion channel 2): involved in, ISS; ISO
- Rhot2 (ras homolog family member T2): involved in, ISS; IBA; IEA; ISO
- Eya2 (EYA transcriptional coactivator and phosphatase 2): acts upstream of or within, IDA PMID:11700312
- Bid (BH3 interacting domain death agonist): acts upstream of or within, IGI with Mtch2 PMID:20436477
- Rhot1 (ras homolog family member T1): involved in, ISS; IBA; ISO

GO term: mitochondrial outer membrane permeabilization
The process by which the mitochondrial outer membrane becomes permeable to the passing of proteins and other molecules from the intermembrane space to the cytosol as part of the apoptotic signaling pathway.
Identifier: GO:0097345
Synonyms: mitochondrion outer membrane permeabilization; MOMP
Parent terms: is a positive regulation of mitochondrial membrane permeability involved in apoptotic process; part of apoptotic signaling pathway
